Organism: Homo sapiens
Source: singleCellBase
Tissue: Tibial articular cartilages

Markers, PMID 32616761 (1):
- CD3D (CD3 delta subunit of T-cell receptor complex)

Cell type: T cells, Tibial articular cartilages
Papers: Synovial cell cross-talk with cartilage plays a major role in the pathogenesis of osteoarthritis
